Gene set: ERK pathway in Huntington 39 s disease
Species: Homo sapiens
Database: Harmonizome dataset WikiPathways Pathways 2024
Link: https://www.wikipathways.org/pathways/WP3853.html
Set type: pathway
Association: protein-pathway associations from curated pathways
Measurement: association by literature curation

Genes (17):
CREB1 RAF1 EGFR HTT MAPK3 BDNF MAP2K2 HRAS CASP3 MAPK1 CASP7 EGF RPS6KA5 MAP2K1 ELK1 NTRK2 GRM1
